microRNA set: phospho-PLA2 pathway
Species: Homo sapiens
Database: miEAA, miRPathDB Reactome mature

microRNAs (2):
- hsa-miR-4691-3p
- hsa-miR-3157-5p
